# peptide:proton symporter activity

Organism: Bos taurus
Source: Gene Ontology annotations
Aspect: molecular function
Evidence codes: IEA electronic annotation; ISS sequence or structural similarity

Enables the transfer of a solute or solutes from one side of a membrane to the other according to the reaction: peptide(out) + H+(out) = peptide(in) + H+(in), up its concentration gradient. The transporter binds the solute and undergoes a series of conformational changes. Transport works equally well in either direction and is driven by hydrogen ion movement.

Genes annotated directly (1):
- SLC15A4 (solute carrier family 15 member 4): enables, ISS; IEA

Identifier: GO:0015333
Synonyms: peptide:hydrogen symporter activity
Parent terms: is a solute:proton symporter activity; is a peptide transmembrane transporter activity
